# mediastinal

Organism: Homo sapiens
Source: Harmonizome dataset GeneRIF Biological Term Annotations
Set type: biological term
Association: gene-biological term associations from literature-supported statements describing functions of genes
Measurement: association by literature curation

Genes (34):
ADORA1 AICDA BCL11A BCL6 BLNK CCNE1 CCR7 CD200 CD274 CD79A CGB3 CXCR5 EZH2 FCER2 GRB2 IL4I1 JAK2 KIT KMT2A LYN MUM1 PDCD1LG2 PLCG2 POU2AF1 PTGDS
PTPN1 REL SDHB SDHD SOCS1 STAT6 SYK TNFAIP3 VEGFA
